# ophthalmic nerve

Organism: Homo sapiens
Source: Harmonizome dataset TISSUES Text-mining Tissue Protein Expression Evidence Scores
Set type: tissue
Association: protein-tissue associations from automated text-mining of biomedical literature
Measurement: association by text-mining

The one of the three major branches or divisions of the trigeminal nerve that supply sensory fibers to the lacrimal gland, eyelids, ciliary muscle, nose, forehead, and adjoining parts. (BRENDA Tissue and Enzyme Source Ontology, BTO_0000926)

Genes (29):
CALCA, TAC1, TGM5, SNX9, PTPRG, CCL26, TH, MYOC, ACHE, IFT122, DBI, FOS, SNAP23, CHAT, TRPV1, MYCN, NCAM1, NDUFB11, CANX, B3GAT1, NPY, HAND2, MAG, BCHE, GNRH1,
NPS, DBH, GAL, VIP
